GO term: response to photooxidative stress
Species: Canis lupus familiaris
Database: Gene Ontology annotations
Description: Any process that results in a change in state or activity of a cell or organism (in terms of movement, secretion, enzyme production, gene expression, etc.) as the result of a photooxidative stress, the light-dependent generation of active oxygen species. The process begins with detection of the stimulus and ends with a change in state or activity or the cell or organism.
Identifier: GO:0080183
Parent terms: is a response to oxidative stress
Aspect: biological process
Evidence codes: IEA electronic annotation

Genes annotated directly (1):
- NXNL1 (nucleoredoxin like 1): involved in, IEA
